Organism: Rattus norvegicus
Source: Rat Genome Database, Mammalian Phenotype annotations

Genes whose perturbation gives this phenotype (1):
- Gja8 (gap junction protein, alpha 8): PMID:18470322

Phenotype: abnormal lens epithelium morphology
any structural anomaly in the one or more of the layers of epithelial cells in the lens
Identifier: MP:0003237
Parent terms: is a abnormal lens morphology
